Gene set: intestinal atresia
Species: Homo sapiens
Database: Harmonizome dataset HPO Gene-Disease Associations
Link: http://compbio.charite.de/hpoweb/showterm?id=HP:0011100
Set type: phenotype
Association: gene-phenotype associations by mapping disease genes to disease phenotypes
Measurement: association by data aggregation

Genes (8):
- CEP57 (centrosomal protein 57)
- CHD7 (chromodomain helicase DNA binding protein 7)
- DIS3L2 (DIS3 like 3'-5' exoribonuclease 2)
- FOXF1 (forkhead box F1)
- MYCN (MYCN proto-oncogene, bHLH transcription factor)
- RFX6 (regulatory factor X6)
- SALL1 (spalt like transcription factor 1)
- SEMA3E (semaphorin 3E)
